Organism: Homo sapiens
Source: Human Phenotype Ontology gene annotations

Genes with this phenotype in their diseases (10):
- ALX4 (ALX homeobox 4): frontonasal dysplasia with alopecia and genital anomaly (OMIM:613451, 1/2); parietal foramina 2 (OMIM:609597, occasional)
- AP4M1 (adaptor related protein complex 4 subunit mu 1): hereditary spastic paraplegia 50 (OMIM:612936)
- EMILIN1 (elastin microfibril interfacer 1): arterial tortuosity-bone fragility syndrome (OMIM:620908, 3/5)
- FOXP2 (forkhead box P2): 7q31 microdeletion syndrome (ORPHA:251061, occasional)
- HNRNPK (heterogeneous nuclear ribonucleoprotein K): Au-Kline syndrome (OMIM:616580, 1/2)
- MSL3 (MSL complex subunit 3): Basilicata-Akhtar syndrome (OMIM:301032, 7/16)
- POLR3A (RNA polymerase III subunit A): Wiedemann-Rautenstrauch syndrome (ORPHA:3455, frequent)
- RPL10 (ribosomal protein L10): X-linked intellectual disability-cerebellar hypoplasia-spondylo-epiphyseal dysplasia syndrome (ORPHA:459070, occasional)
- SUZ12 (SUZ12 polycomb repressive complex 2 subunit): Imagawa-Matsumoto syndrome (OMIM:618786)
- TBL1XR1 (TBL1X/Y related 1): Pierpont syndrome (ORPHA:487825, very frequent)

Phenotype: Wide nasal ridge
Increased width of the nasal ridge.
Identifier: HP:0012811
Synonyms: Broad dorsum of nose; Broad nasal dorsum; Increased width of dorsum of nose; Increased width of nasal dorsum; Increased width of nasal ridge; Nasal ridge, wide
Parent terms: is a Abnormal nasal dorsum morphology
